microRNA set: axon regeneration (GO:0031103)
Species: Rattus norvegicus
Database: miEAA, GO Annotations indirect mature

microRNAs (7):
- rno-miR-1-3p
- rno-miR-15b-5p
- rno-miR-16-5p
- rno-miR-27a-3p
- rno-miR-27b-3p
- rno-miR-31a-5p
- rno-miR-34a-5p
